Gene set: pkd2l1
Species: Homo sapiens
Database: Harmonizome dataset GeneRIF Biological Term Annotations
Description: polycystic kidney disease 2-like 1. This gene encodes a member of the polycystin protein family. The encoded protein contains multiple transmembrane domains, and cytoplasmic N- and C-termini. The protein may be an integral membrane protein involved in cell-cell/matrix interactions. This protein functions as a calcium-regulated nonselective cation channel. Two transcript variants encoding different isoforms have been found for this gene. [provided by RefSeq, Dec 2011] (NCBI Entrez Gene Database, 9033)
Set type: biological term
Association: gene-biological term associations from literature-supported statements describing functions of genes
Measurement: association by literature curation

Genes (3):
PKD2L1, PKD2, RACK1
